Compounds and their targets, Probes & Drugs
Organism: Homo sapiens
Each line gives the genes, then the name.

PIM2 (biochemical pActivity 6.05); PIM1 (biochemical pActivity 7.17) -> PD084394
PIM2 (biochemical pActivity 6.26); PIM1 (biochemical pActivity 7.6) -> US9682991, 7
PIM2 (biochemical pActivity 6.29); PIM3 (biochemical pActivity 8.0); PIM1 (biochemical pActivity 6.92) -> PD084414
PIM2 (biochemical pActivity 6.41); PIM3 (biochemical pActivity 7.11); PIM1 (biochemical pActivity 6.82) -> US8759338, 1
PIM2 (biochemical pActivity 6.52); PIM1 (biochemical pActivity 5.29) -> NSC 31205
PIM2 (biochemical pActivity 6.54) -> US9580418, Example 11
PIM2 (biochemical pActivity 6.54) -> US9580418, Example 8
PIM2 (biochemical pActivity 7.0); PIM1 (biochemical pActivity 5.22) -> PD119288
PIM2 (biochemical pActivity 7.3) -> AZD1897
PIM2 (biochemical pActivity 7.7); PIM1 (biochemical pActivity 6.82) -> PD015751
PIM2 (biochemical pActivity 7.7); PIM1 (biochemical pActivity 6.82) -> ST50842732
PIM2 (biochemical pActivity 8.0); PIM1 (biochemical pActivity 9.97); PIM3 (biochemical pActivity 9.73) -> US9434725, 113
PIM2 (biochemical pActivity 8.2); PIM1 (biochemical pActivity 9.0); PIM3 (biochemical pActivity 8.7) -> US8829193, 1
PIM2 (biochemical pActivity 8.45); PIM1 (biochemical pActivity 10.15); PIM3 (biochemical pActivity 8.68) -> US8987457, 15
PIM2 (biochemical pActivity 8.52); PIM1 (biochemical pActivity 9.0); PIM3 (biochemical pActivity 8.7) -> PD128767
PIM2 (biochemical pActivity 8.81); PIM1 (biochemical pActivity 10.52); PIM3 (biochemical pActivity 8.51) -> US8987457, 117
PIM2 (biochemical pActivity 9.0); PIM3 (biochemical pActivity 9.0); PIM1 (biochemical pActivity 9.0) -> US8592455, 3
PIM2 (inhibitor; biochemical pActivity 5.71); MAP2K5 (inhibitor) -> GSK1379762
PIM2 (inhibitor; biochemical pActivity 5.74); CDK6 (inhibitor; biochemical pActivity 5.78) -> SB-733371
PIM2 (inhibitor; biochemical pActivity 8.7); PIM3 (inhibitor; biochemical pActivity 8.52); PIM1 (inhibitor; biochemical pActivity 8.7) -> SEL-24
PIM3 (biochemical pActivity 5.54); PIM2 (biochemical pActivity 4.82); PIM1 (biochemical pActivity 5.48) -> N-(1H-Pyrazol-4-yl)-nicotinamide
PIM3 (biochemical pActivity 5.6); DAPK3 (biochemical pActivity 6.9); PIM1 (biochemical pActivity 5.2) -> HS94
PIM3 (biochemical pActivity 6.26) -> US9682991, 23
PIM3 (biochemical pActivity 6.26); PIM2 (biochemical pActivity 6.26) -> US9682991, 2
PIM3 (biochemical pActivity 6.36) -> US8481586, 15
PIM3 (biochemical pActivity 6.43); PIM1 (biochemical pActivity 7.02); PIM2 (biochemical pActivity 6.28) -> LGH-447
PIM3 (biochemical pActivity 6.7); PIM1 (biochemical pActivity 6.18) -> US8481586, 40
PIM3 (biochemical pActivity 7.75); PIM1 (biochemical pActivity 7.41); PIM2 (biochemical pActivity 7.05) -> US8759338, 2
PIM3 (biochemical pActivity 7.92); PIM1 (biochemical pActivity 8.52); PIM2 (biochemical pActivity 8.0) -> US8592455, 90
PIM3 (biochemical pActivity 8.06); PIM2 (biochemical pActivity 6.96); PIM1 (biochemical pActivity 7.8) -> US8669361, 102
PIM3 (biochemical pActivity 8.24); PIM2 (biochemical pActivity 6.83); PIM1 (biochemical pActivity 8.34) -> US8669361, 105
PIM3 (biochemical pActivity 8.3); PIM1 (biochemical pActivity 8.7); PIM2 (biochemical pActivity 7.64) -> US8829193, 3
PIM3 (biochemical pActivity 8.32); PIM2 (biochemical pActivity 7.39; cellular pActivity 5.16); PIM1 (biochemical pActivity 7.82; cellular pActivity 6.32) -> BDBM50061612
PIM3 (biochemical pActivity 9.24); PIM1 (biochemical pActivity 8.91); PIM2 (biochemical pActivity 7.7) -> US8669361, 107
PIM3 (biochemical pActivity 9.92); PIM1 (biochemical pActivity 9.62); PIM2 (biochemical pActivity 7.52) -> INCB053914
PIM3 (cellular pActivity 6.47) -> CSNK2A-IN-1
PIM3 (inhibitor; biochemical pActivity 5.89) -> SKF-106164-A2
PIM3 (inhibitor; biochemical pActivity 5.99); TESK2 (inhibitor; biochemical pActivity 5.83); MAP4K2 (inhibitor) -> GW412617
PIM3 (inhibitor; biochemical pActivity 9.92); PIM2 (inhibitor; biochemical pActivity 7.52); PIM1 (inhibitor; biochemical pActivity 9.62) -> uzansertib
PIN1 (binding agent, inhibitor; biochemical pActivity 7.0) -> API-32
